embryonic/larval visceral tracheal branch
Drosophila melanogaster, FlyBase phenotype annotations (phenotypic class, or the anatomical structure affected)

Embryonic/larval trachea that branches from a transverse connective and tracheates the viscera.

Identifier: FBbt:00000296
Synonyms: k branch; larval visceral branch
Parent terms: is a embryonic/larval tracheal section; is a primary tracheal branch

Genes whose perturbation gives this phenotype (11):
- hh (hedgehog): hh<8> PMID:11290298
- sog (short gastrulation): sog<YH02> PMID:9409686; sog<YP01> PMID:9409686
- mys (myospheroid): mys<11> PMID:11410535
- crp (cropped): crp<k10415> PMID:25888431
- rho (rhomboid): rho<PΔ5> PMID:10079360
- ttk (tramtrack): ttk<D2-50> PMID:17881489
- sty (sprouty): sty<Δ5> PMID:9458049
- if (inflated): if<B4> PMID:11410535
- salm (spalt major): salm<unspecified> (ectopic) PMID:12376110
- Egfr (Epidermal growth factor receptor): Egfr<f7> PMID:9409686; Egfr<f4> PMID:9409686
- mew (multiple edematous wings): mew<M6> PMID:11410535
